Organism: Danio rerio
Source: Alliance of Genome Resources disease annotations
Evidence codes: IEA electronic annotation; TAS traceable author statement

Associated genes (72):
- il10 (interleukin 10): implicated via orthology, IEA based on IL10 (Hsa), Il10 (Mmu)
- pik3c3 (phosphatidylinositol 3-kinase, catalytic subunit type 3): implicated, TAS (zf2161) PMID:29980668; TAS (zf2160) PMID:29980668
- gstt1b (glutathione S-transferase theta 1b): implicated via orthology, IEA based on GSTT1 (Hsa)
- adipoqa (adiponectin, C1Q and collagen domain containing, a): marker via orthology, IEA based on ADIPOQ (Hsa)
- tpmt.1 (thiopurine S-methyltransferase, tandem duplicate 1): marker via orthology, IEA based on TPMT (Hsa)
- tgfb1b (transforming growth factor, beta 1b): implicated via orthology, IEA based on TGFB1 (Hsa)
- adipoqb (adiponectin, C1Q and collagen domain containing, b): marker via orthology, IEA based on ADIPOQ (Hsa)
- mthfr (methylenetetrahydrofolate reductase (NAD(P)H)): implicated via orthology, IEA based on MTHFR (Hsa)
- si:dkey-178k16.1 (si:dkey-178k16.1): implicated via orthology, IEA based on cora (Dme)
- gstm.1 (glutathione S-transferase mu, tandem duplicate 1): implicated via orthology, IEA based on GSTM1 (Hsa)
- cd40lg (CD40 ligand): implicated via orthology, IEA based on Cd40lg (Mmu)
- tgfb1a (transforming growth factor, beta 1a): implicated via orthology, IEA based on TGFB1 (Hsa)
- muc2.1 (mucin 2.1): implicated via orthology, IEA based on Muc2 (Mmu)
- gstt1a (glutathione S-transferase theta 1a): implicated via orthology, IEA based on GSTT1 (Hsa)
- tnfa (tumor necrosis factor a (TNF superfamily, member 2)): implicated via orthology, IEA based on Tnf (Mmu)
- pdgfbb (platelet derived growth factor subunit Bb): marker via orthology, IEA based on PDGFB (Hsa)
- crp3 (C-reactive protein 3): implicated via orthology, IEA based on CRP (Hsa)
- hpgd (15-hydroxyprostaglandin dehydrogenase): marker via orthology, IEA based on HPGD (Hsa)
- b2m (beta-2-microglobulin): implicated via orthology, IEA based on B2M (Hsa)
- epb41l3b (erythrocyte membrane protein band 4.1 like 3b): implicated via orthology, IEA based on cora (Dme)
- themis (thymocyte selection associated): implicated via orthology, IEA based on Themis (Rno)
- alpi.2 (alkaline phosphatase, intestinal, tandem duplicate 2): implicated via orthology, IEA based on ALPI (Hsa)
- vegfaa (vascular endothelial growth factor Aa): marker via orthology, IEA based on VEGFA (Hsa)
- pdzd2 (PDZ domain containing 2): implicated via orthology, IEA based on bbg (Dme)
- stat3 (signal transducer and activator of transcription 3 (acute-phase response factor)): implicated via orthology, IEA based on Stat3 (Mmu)
- nos2a (nitric oxide synthase 2a, inducible): marker via orthology, IEA based on Nos2 (Rno)
- esr2b (estrogen receptor 2b): implicated via orthology, IEA based on Esr2 (Rno)
- rnasel2 (ribonuclease like 2): marker via orthology, IEA based on ANG (Hsa)
- alpi.1 (alkaline phosphatase, intestinal, tandem duplicate 1): implicated via orthology, IEA based on ALPI (Hsa)
- slc11a2 (solute carrier family 11 member 2): implicated via orthology, IEA based on SLC11A1 (Hsa)
- il1fma (interleukin-1 family member A): implicated via orthology, IEA based on IL1RN (Hsa), IL37 (Hsa)
- vegfab (vascular endothelial growth factor Ab): marker via orthology, IEA based on VEGFA (Hsa)
- il21r.2 (interleukin 21 receptor, tandem duplicate 2): marker via orthology, IEA based on IL21R (Hsa)
- zmp:0000001138 (zmp:0000001138): implicated via orthology, IEA based on B2M (Hsa)
- igf2a (insulin like growth factor 2a): marker via orthology, IEA based on Igf2 (Rno); IEA based on IGF2 (Hsa)
- map3k7 (mitogen-activated protein kinase kinase kinase 7): implicated via orthology, IEA based on Map3k7 (Mmu)
- st6galnac1.1 (ST6 (alpha-N-acetyl-neuraminyl-2,3-beta-galactosyl-1,3)-N-acetylgalactosaminide alpha-2,6-sialyltransferase 1, tandem duplicate 1): implicated via orthology, IEA based on St6galnac1 (Mmu)
- rab11ba (RAB11B, member RAS oncogene family, a): implicated via orthology, IEA based on Rab11 (Dme)
- epb41a (erythrocyte membrane protein band 4.1a): implicated via orthology, IEA based on cora (Dme)
- ankzf1 (ankyrin repeat and zinc finger peptidyl tRNA hydrolase 1): implicated via orthology, IEA based on VMS1 (Sce)
- pdgfba (platelet derived growth factor subunit Ba): marker via orthology, IEA based on PDGFB (Hsa)
- zgc:56585 (zgc:56585): marker via orthology, IEA based on HPGD (Hsa)
- st6galnac1.2 (ST6 (alpha-N-acetyl-neuraminyl-2,3-beta-galactosyl-1,3)-N-acetylgalactosaminide alpha-2,6-sialyltransferase 1, tandem duplicate 2): implicated via orthology, IEA based on St6galnac1 (Mmu)
- crp4 (C-reactive protein 4): implicated via orthology, IEA based on CRP (Hsa)
- tnfb (tumor necrosis factor b (TNF superfamily, member 2)): implicated via orthology, IEA based on Tnf (Mmu)
- nos2b (nitric oxide synthase 2b, inducible): marker via orthology, IEA based on Nos2 (Rno)
- il21r.1 (interleukin 21 receptor, tandem duplicate 1): marker via orthology, IEA based on IL21R (Hsa)
- runx3 (RUNX family transcription factor 3): implicated via orthology, IEA based on Runx3 (Mmu)
- nfil3 (nuclear factor, interleukin 3 regulated): implicated via orthology, IEA based on Nfil3 (Mmu)
- gstm.2 (glutathione S-transferase mu tandem duplicate 2): implicated via orthology, IEA based on GSTM1 (Hsa)
- rab11al (RAB11a, member RAS oncogene family, like): implicated via orthology, IEA based on Rab11 (Dme)
- crp5 (c-reactive protein, pentraxin-related 5): implicated via orthology, IEA based on CRP (Hsa)
- mst1 (macrophage stimulating 1): implicated, TAS (t34230) PMID:25353089
- rab11a (RAB11a, member RAS oncogene family): implicated via orthology, IEA based on Rab11 (Dme)
- xbp1 (X-box binding protein 1): implicated via orthology, IEA based on Xbp1 (Mmu)
- rnasel3 (ribonuclease like 3): marker via orthology, IEA based on ANG (Hsa)
- igf2b (insulin like growth factor 2b): marker via orthology, IEA based on IGF2 (Hsa); IEA based on Igf2 (Rno)
- fgf23 (fibroblast growth factor 23): marker via orthology, IEA based on FGF23 (Hsa)
- esr2a (estrogen receptor 2a): implicated via orthology, IEA based on Esr2 (Rno)
- crp6 (C-reactive protein 6): implicated via orthology, IEA based on CRP (Hsa)
- agt (angiotensinogen): implicated via orthology, IEA based on AGT (Hsa)
- si:dkey-92i15.4 (si:dkey-92i15.4): implicated via orthology, IEA based on bbg (Dme)
- tpmt.2 (thiopurine S-methyltransferase, tandem duplicate 2): marker via orthology, IEA based on TPMT (Hsa)
- hspa5 (heat shock protein family A (Hsp70) member 5): marker via orthology, IEA based on HSPA5 (Hsa)
- epb41l3a (erythrocyte membrane protein band 4.1 like 3a): implicated via orthology, IEA based on cora (Dme)
- ano6 (anoctamin 6): implicated via orthology, IEA based on ANO6 (Hsa)
- icam3 (intercellular adhesion molecule 3): implicated via orthology, IEA based on ICAM1 (Hsa)
- il16 (interleukin 16): implicated via orthology, IEA based on bbg (Dme)
- crp7 (C-reactive protein 7): implicated via orthology, IEA based on CRP (Hsa)
- rab11bb (RAB11B, member RAS oncogene family, b): implicated via orthology, IEA based on Rab11 (Dme)
- apcs (amyloid P component, serum): implicated via orthology, IEA based on CRP (Hsa)
- igfbp3 (insulin like growth factor binding protein 3): implicated via orthology, IEA based on IGFBP3 (Hsa)

Further genes annotated to more specific terms (237):
htra1a cxcr3.2 brinp3b ptgs2b adam17a epx ugt1b3 il1b mmp9 cdkn1a foxp3a jak2b akt1 ccr11.1 mhc2dgb mhc1uma ccl38.1 cxcl8b.3 cxcr4a brinp3a.2 prf1.9 cyp3c1 rhocb ccl20b nfkbiab
f13a1a.1 fgf7 hnmt irf5 atp5f1a fga gpx1a crfb15 ugt1a4 apoa4a tac1 hmgb1b cxcr3.1 gnai2b cxcr4b zgc:113828 ikbkb lct alox12 bcl2a duox vipr1b ugt1a7 il17a/f1 tlr4ba
mhc2dbb ppargc1a fgf10a ugt1a5 rhoaa cxcl8a hbl2 ptgs1 tacr2 sele apoa4b.3 fas ugt1b2 vipb egfra prf1.5 ugt1b5 rhoab dre-mir-21-1 pbrm1l cxcl8b.1 ucn3l mapk1 ucn1 mki67
mapk3 arg1 ephb2a mhc2dab arrb1 adam17b gata3 faslg socs3a rhoac mhc1uba ugt1b7 pdgfra cyp3c4 prf1.1 mhc2d8.45b1 il6 ptger4c mhc1zda si:cabz01093077.1 ccl20a.3 cat slc22a21 col1a1a efs
igf1rb tacr1b cldn1 oclna anxa1a pgfb zgc:123107 cckbrb ptger4b hmgb1a ifng1r ptger4a foxp3b msh2 atg16l2 gpx2 cd40 anxa1d hbl4 cahz mhc1zea csf3a mhc1zja cyp3c3 mhc1zba
lrrk2 gc adrb3b col6a3 bglap ugt1b1 mbl2 ugt1b4 crfb4 mhc1zfa il10rb mtrr pon2 hspa4b serpina1l jak2a igf1ra nod2 serpine1 hbl1 trpv1 acsm3 atg16l1 si:ch73-208g10.1 serpina1
prf1.6 bglapl pdgfrb tacr1a tnfrsf1a abcb4 tnfrsf1b chrna7a pbrm1 cyp3a65 hamp socs3b fgf10b prf1.7 tnfaip3 chuk col1a1b kcnma1a dre-mir-21-2 anxa1c cyp24a1 pikfyve pgfa apoa4b.1 pon3.1
gnai2a thbd bmp6 ntrk2a oclnb f2 hp nfe2l2a mhc1zca col18a1a col18a1b ccl20l cxcr3.3 prf1.2 rhoca si vipr1a apoa4b.2 mpx mhc2dga aqp7 inavab selp adrb2a il23r
ptpn22 si:busm1-194e12.8 gpx1b timd4 vip hspa4a ifng1 adrb2b kdr inavaa mmp2 tlr3 ccl38.6 ptgs2a mif ccl35.2 npy apln mhc2dcb egfrb f13a1b atp5f1d rela anxa1b csf3b
il17a/f3 pon1 itga4 il10ra vcam1b htra1b prf1.3 brinp3a.1 kcnma1b hmox1a il17a/f2 slc22a5

Disease: inflammatory bowel disease
An intestinal disease characterized by inflammation located in all parts of digestive tract.
Identifier: DOID:0050589
Synonyms: inflammatory bowel diseases
Parent terms: is a gastroenteritis; is a intestinal disease
Child terms with annotated genes: colitis (196); inflammatory bowel disease 17 (1); inflammatory bowel disease 10 (2); inflammatory bowel disease 12 (2); inflammatory bowel disease 1 (1); inflammatory bowel disease 13 (1); inflammatory bowel disease 14 (1); inflammatory bowel disease 28 (1); inflammatory bowel disease 25 (3); inflammatory bowel disease 29 (2); Crohn's disease (130); Neonatal Inflammatory Skin and Bowel Disease (4)
